# Protein Synthesis: Lysine

Organism: Homo sapiens
Source: SMPDB, Enrichment Map gene sets

Genes (80):
FAU KARS1 RACK1 RPL10 RPL10A RPL11 RPL12 RPL13 RPL13A RPL14 RPL15 RPL17 RPL18 RPL18A RPL19 RPL21 RPL22 RPL23 RPL23A RPL24 RPL26 RPL27 RPL27A RPL28 RPL29
RPL3 RPL30 RPL31 RPL32 RPL34 RPL35 RPL35A RPL36 RPL36A RPL37 RPL37A RPL38 RPL39 RPL4 RPL41 RPL5 RPL6 RPL7 RPL7A RPL8 RPL9P8 RPLP0 RPLP1 RPLP2 RPS10
RPS11 RPS12 RPS13 RPS14 RPS15 RPS15A RPS16 RPS17 RPS18 RPS19 RPS2 RPS20 RPS21 RPS23 RPS24 RPS25 RPS26 RPS27 RPS28 RPS29 RPS3 RPS3A RPS4X RPS5 RPS6
RPS7 RPS8 RPS9 RPSA UBA52

Identifier: SMP0111874
